Organism: Bos taurus
Source: Gene Ontology annotations
Aspect: biological process
Evidence codes: IEA electronic annotation

Genes annotated directly (1):
- BUB1 (BUB1 mitotic checkpoint serine/threonine kinase): involved in, IEA

GO term: positive regulation of maintenance of mitotic sister chromatid cohesion, centromeric
Any process that activates or increases the frequency, rate or extent of maintenance of mitotic sister chromatid cohesion in the centromeric region.
Identifier: GO:2000720
Synonyms: positive regulation of maintenance of centromeric mitotic sister chromatin cohesion; positive regulation of maintenance of mitotic sister chromatin cohesion at centromere; positive regulation of maintenance of sister chromatin cohesion at centromere at mitosis
Parent terms: is a positive regulation of maintenance of mitotic sister chromatid cohesion; is a regulation of maintenance of mitotic sister chromatid cohesion, centromeric
Regulates: positively regulates maintenance of mitotic sister chromatid cohesion, centromeric
